Curated gene-disease associations, DisGeNET
Organism: Homo sapiens

Late fontanel closure: PTDSS1
Late onset congenital adrenal hyperplasia: CYP21A2
Late tooth eruption: THRA
Late-Onset Globoid Cell Leukodystrophy: GALC
Late-onset junctional epidermolysis bullosa: COL17A1
Lateral Medullary Syndrome: FSHB
Lateral meningocele: NOTCH3
Lathosterolosis: SC5D
Lattice corneal dystrophy Type I: TGFBI
Lattice corneal dystrophy Type II: GSN
Laurence-Moon Syndrome: PNPLA6
Laurin-Sandrow Syndrome, Segmental: LMBR1
Lead Poisoning, Nervous System: ALAD
Leber Congenital Amaurosis 14: LRAT
Leber Congenital Amaurosis 4: AIPL1
Leber plus disease: ND3, ND4, ND6
Lecithin Acyltransferase Deficiency: LCAT
Left ventricular noncompaction cardiomyopathy: TAZ, ACTC1
Left ventricular outflow tract obstruction: NOTCH1
Legg-Calve-Perthes Disease: COL2A1
Legionnaires' Disease: TLR5, IFNG
Leigh syndrome , French Canadian type: LRPPRC, SURF1
Leiomyoma, Epithelioid: COL4A5, COL4A6
Leiomyomatosis, esophageal and vulval, with nephropathy: COL4A6, COL4A5
Lens Diseases: SIAH2, C1QTNF5
Lentiginosis Profusa: SASH1
Lenz Majewski hyperostotic dwarfism: PTDSS1
Leri-Weill dyschondrosteosis: SHOX
Lesch-Nyhan Syndrome: HPRT1
Lesions in the basal ganglia: SERAC1
Lethal Arthrogryposis With Anterior Horn Cell Disease: GLE1
Lethal Congenital Contracture Syndrome 2: ERBB3
Lethal tight skin contracture syndrome (disorder): LMNA, ZMPSTE24
Leukemia, Large Granular Lymphocytic: STAT5B
Leukemia, Mast-Cell: KIT
Leukemia, Myeloid, Accelerated Phase: BMI1
Leukemia, Myeloid, Chronic, Atypical, BCR-ABL Negative: CSF3R, SETBP1, ETNK1
Leukemia, Natural Killer Cell Large Granular Lymphocytic: STAT5B
Leukemia, T-Cell, Chronic: STAT5B
Leukocyte Adhesion Deficiency, Type III: FERMT3
